# abnormal mitral valve morphology

Organism: Mus musculus (genes given as human orthologs)
Source: Harmonizome dataset MPO Gene-Phenotype Associations
Set type: phenotype
Association: gene-phenotype associations from phenotyping studies of knockout mice
Measurement: association by various assays depending on phenotype

any structural anomaly of the valve between the left atrium and the left ventricle of the heart, and contains two cusps, the anterior cusp and the posterior cusp, attached to the outer fibrous ring (annulus) (Mammalian Phenotype Ontology, MP_0000286)

Genes (29):
- ADAM17 (ADAM metallopeptidase domain 17)
- ADAM19 (ADAM metallopeptidase domain 19)
- ARSB (arylsulfatase B)
- CCN1 (cellular communication network factor 1)
- CREBBP (CREB binding lysine acetyltransferase)
- CXCR4 (C-X-C motif chemokine receptor 4)
- DNAH11 (dynein axonemal heavy chain 11)
- DOCK1 (dedicator of cytokinesis 1)
- EFNA1 (ephrin A1)
- EFNB2 (ephrin B2)
- FBN1 (fibrillin 1)
- FLNA (filamin A)
- GJA5 (gap junction protein alpha 5)
- HBEGF (heparin binding EGF like growth factor)
- HEY2 (hes related family bHLH transcription factor with YRPW motif 2)
- IDUA (alpha-L-iduronidase)
- KL (klotho)
- MEGF8 (multiple EGF like domains 8)
- NF1 (neurofibromin 1)
- NFATC1 (nuclear factor of activated T cells 1)
- NTF3 (neurotrophin 3)
- NTRK3 (neurotrophic receptor tyrosine kinase 3)
- PDLIM7 (PDZ and LIM domain 7)
- PTPN11 (protein tyrosine phosphatase non-receptor type 11)
- RXRA (retinoid X receptor alpha)
- SH3PXD2B (SH3 and PX domains 2B)
- SMAD6 (SMAD family member 6)
- TGFB2 (transforming growth factor beta 2)
- TLL1 (tolloid like 1)

Link: http://www.informatics.jax.org/searches/Phat.cgi?id=MP:0000286
